Organism: Homo sapiens
Source: Enrichr library DisGeNET
Set type: genes associated with a disease
Resource: https://www.disgenet.org

Genes (15):
AAAS CALR CRLF1 GUCY1A1 HLA-DQA1 HLA-DQB1 IL13 LTA MIB1 MKI67 NOS1 NOS2 NOS3 POMC TNF

Gene set: Achalasia
